# PMC1183194__F6

Organism: Homo sapiens
Source: Harmonizome dataset PFOCR Pathway Figure Associations 2024
Set type: pathway
Association: protein-pathway associations extracted from figures in published literature
Measurement: association by literature curation

Pathway-analyses based on decreased (green) and increased (red) genes detected in fibrosarcoma cells after 24 h treatment with doxorubicin (Pathway Figure Optical Character Recognition, )

Genes (12):
MAP2K4 FADD FAF1 CASP6 JUN MAP3K7 ARHGDIB DFFA DAO AR RB1 LMNB1

Study: PMC1183194
Link: https://pfocr.wikipathways.org/figures/PMC1183194__F6.html
